Organism: Homo sapiens
Source: DIANA-TarBase v9

Targets supported by PAR-CLIP (40):
- ALKBH5 (alkB homolog 5, RNA demethylase)
- ARID5B (AT-rich interaction domain 5B)
- ATF4 (activating transcription factor 4)
- ATP5F1B (ATP synthase F1 subunit beta)
- C11orf58 (chromosome 11 open reading frame 58)
- CCT3 (chaperonin containing TCP1 subunit 3)
- CCT4 (chaperonin containing TCP1 subunit 4)
- COPS7B (COP9 signalosome subunit 7B)
- EFCAB14 (EF-hand calcium binding domain 14)
- EIF4A2 (eukaryotic translation initiation factor 4A2)
- EIF4G1 (eukaryotic translation initiation factor 4 gamma 1)
- H2AC8 (H2A clustered histone 8)
- HDGF (heparin binding growth factor)
- HNRNPA3 (heterogeneous nuclear ribonucleoprotein A3)
- HNRNPD (heterogeneous nuclear ribonucleoprotein D)
- HSP90AA1 (heat shock protein 90 alpha family class A member 1)
- KPNA2 (karyopherin subunit alpha 2)
- KPNB1 (karyopherin subunit beta 1)
- LCOR (ligand dependent nuclear receptor corepressor)
- LRRC58 (leucine rich repeat containing 58)
- MAN1A2 (mannosidase alpha class 1A member 2)
- NCOA3 (nuclear receptor coactivator 3)
- NPM1 (nucleophosmin 1)
- PAFAH1B2 (platelet activating factor acetylhydrolase 1b catalytic subunit 2)
- RPL13A (ribosomal protein L13a)
- RPL5 (ribosomal protein L5)
- RPS28 (ribosomal protein S28)
- RPS3 (ribosomal protein S3)
- RREB1 (ras responsive element binding protein 1)
- SALL3 (spalt like transcription factor 3)
- SRSF3 (serine and arginine rich splicing factor 3)
- STMN1 (stathmin 1)
- TBPL1 (TATA-box binding protein like 1)
- TCF3 (transcription factor 3)
- TPX2 (TPX2 microtubule nucleation factor)
- UBE2R2 (ubiquitin conjugating enzyme E2 R2)
- VASP (vasodilator stimulated phosphoprotein)
- YTHDC1 (YTH N6-methyladenosine RNA binding protein C1)
- ZMAT2 (zinc finger matrin-type 2)
- ZMYND8 (zinc finger MYND-type containing 8)

microRNA: hsa-miR-5690
